H157
Homo sapiens, Enrichr library DepMap CRISPR GeneDependency CellLines 2023

Set type: genes whose CRISPR knockout reduces the fitness of a cancer cell line
Resource: https://depmap.org/

Genes (315):
AARS2, ABRAXAS1, ACACA, ADAT2, ADAT3, AIFM1, ALDOC, ANAPC7, ANKRD49, AQP12B, AQP7, ARHGAP29, ARHGEF7, ARID2, ASS1, ATMIN, ATP5MC2, ATP5ME, ATP5PO, ATXN10, B3GAT3, BAP1, BCAR1, BRAT1, BRD7,
BTAF1, C3orf38, C9orf78, CA5A, CACNB3, CADM4, CAND1, CARM1, CBFB, CCDC12, CCDC137, CCDC144A, CCNC, CD2BP2, CDC25A, CDC42SE1, CDK6, CDK8, CEP97, CHD8, CHML, CHST8, CHTF18, CHTF8, CHUK,
CIT, CNN2, CNOT11, CNOT9, COXFA4, CPAMD8, CRK, CRYGD, CTAGE9, CTBP2, CTDNEP1, CUL2, CYB5B, DDX1, DHX35, DICER1, DIP2B, DNAJB12, DNAJB6, DNLZ, DPH6, DPY19L2, DPY30, DUSP10, EARS2,
EEFSEC, EFR3A, EGFR, EIF3K, EIF4E2, ELAVL1, ELOF1, ENO1, FAF2, FAM50A, FANCD2, FANCI, FARS2, FASN, FERMT1, FOSL1, FOXO3, FRG2C, GAB1, GAGE12H, GCN1, GCSH, GET1, GGNBP2, GGTLC1,
GJA3, GLRX5, GNG5, GOLGA6L6, GOLGA8N, GPAT2, GPATCH1, GPATCH8, GRK2, H3C11, HAPLN4, HAPSTR1, HCN2, HEMK2, HEXIM1, HNRNPA1, HNRNPD, HSD17B10, HSD17B12, HSPA13, IFITM2, IFNA21, IGLON5, IKBKG, ILK,
INHBE, INTS10, INTS14, INTS15, IRF2BP2, IST1, JUNB, KATNB1, KCTD10, KCTD5, KDM8, KIF14, KIF15, KIF22, KLF16, KLF5, KNTC1, KPNA2, KRT33A, KRTAP10-1, KRTAP10-9, KRTAP17-1, KRTAP4-8, KRTAP4-9, KRTAP5-1,
KRTAP5-3, KRTCAP2, LARS2, LCE1B, LCMT1, LGALS9, LGALS9B, LIN37, LIN54, LRRC37A3, LRRC37B, LSM12, LTB4R2, MAP3K7, MARCHF5, MARK2, MBTPS2, MED24, MED7, MPRIP, MRE11, MRPL12, MRPL23, MRPL44, MRPS25,
MRPS27, MRPS35, MRPS6, MT1G, MTA2, MXRA7, MYL6, NAA40, NACA2, NFKBIE, NFRKB, NGLY1, NR2C2AP, NSMCE1, NUDT17, NUP58, OR10A4, OR1E2, OR4C46, OR7G2, OR8A1, ORC3, PAK2, PARS2, PBRM1,
PCM1, PDCD5, PDCL, PDCL3, PDZK1, PEX1, PFDN4, PI4KB, PITRM1, PKN2, PLCB3, PNKP, POC1A, POLG2, POLR1G, POTEH, PRAMEF18, PRAMEF20, PRDX2, PRKACA, PTAR1, PTBP1, PTCD1, PTPN1, PTTG1,
PYM1, QRSL1, RAB35, RAD51B, RANBP1, RANBP3, RARS2, RASA4, RBM10, RBM15, RELA, RFC1, RFWD3, RHOA, RNF168, RNF25, RPP25L, RPRD1B, RRAGA, RRAGC, RTRAF, SAP130, SETDB1, SHC1, SHLD2,
SHOC2, SLC25A26, SLF1, SNAI2, SNRPA, SOX15, SOX9, SP1, SPAG5, SPATA31A7, SRSF9, SSBP3, STAMBP, STARD7, STN1, STRIP1, STX4, STXBP3, SUZ12, SYNCRIP, TACC3, TAF1D, TBC1D28, TBL1XR1, TDP2,
TEAD3, TECR, TEKT4, TEN1, TFAP4, THAP5, TIPRL, TLN1, TNNT2, TNPO1, TOX4, TP63, TPRKB, TRAF2, TRIM43, TRIP13, TUBE1, TWNK, TXNRD1, UBE2S, UBE2T, UFC1, UGP2, USP18, UTP14A,
VEZT, VMA21, VPS45, VPS4A, WDR26, WDR73, XRCC1, XRCC2, XRCC4, YAP1, YTHDF2, ZNF217, ZNF317, ZNF468, ZNF593
